GO term: post-transcriptional regulation of gene expression
Species: Sus scrofa
Database: Gene Ontology annotations
Description: Any process that modulates the frequency, rate or extent of gene expression after the production of an RNA transcript.
Identifier: GO:0010608
Synonyms: posttranscriptional regulation of gene expression
Parent terms: is a regulation of gene expression
Child terms with annotated genes: regulation of translation (211); post-transcriptional gene silencing (265); regulation of RNA stability (130)
Aspect: biological process
Further genes annotated only to more specific terms: 542
Evidence codes: IBA biological aspect of ancestor; IEA electronic annotation

Genes annotated directly (1):
- METTL16 (methyltransferase 16, RNA N6-adenosine): involved in, IBA; IEA

Genes annotated directly: involved in, IEA (18):
- ACE (angiotensin I converting enzyme)
- TDRD7 (tudor domain containing 7)
- LIN28B (lin-28 homolog B)
- IGF2BP2 (insulin like growth factor 2 mRNA binding protein 2)
- YTHDC1 (YTH N6-methyladenosine RNA binding protein C1)
- FXR1 (FMR1 autosomal homolog 1)
- ZC3H7A (zinc finger CCCH-type containing 7A)
- LOC100152566 (N-acetyllactosaminide beta-1,6-N-acetylglucosaminyl-transferase)
- PUM2 (pumilio RNA binding family member 2)
- PER1 (period circadian regulator 1)
- PUM1 (pumilio RNA binding family member 1)
- LIN28A (lin-28 homolog A)
- TARBP2 (TARBP2 subunit of RISC loading complex)
- PARP9 (poly(ADP-ribose) polymerase family member 9)
- ATG14 (autophagy related 14)
- RIDA (reactive intermediate imine deaminase A homolog)
- CDC37 (cell division cycle 37, HSP90 cochaperone)
- ZC3H7B (zinc finger CCCH-type containing 7B)

Genes annotated directly: involved in, IBA (9):
- A0A4X1SFU0
- PABPC1 (poly(A) binding protein cytoplasmic 1)
- PABPC1L (poly(A) binding protein cytoplasmic 1 like)
- PABPC4L (poly(A) binding protein cytoplasmic 4 like)
- PABPC5 (poly(A) binding protein cytoplasmic 5)
- RBMS1 (RNA binding motif single stranded interacting protein 1)
- RBMS2 (RNA binding motif single stranded interacting protein 2)
- RBMS3 (RNA binding motif single stranded interacting protein 3)
- TRIM71 (tripartite motif containing 71)
